Organism: Homo sapiens
Source: miEAA, GO Annotations indirect mature

microRNAs (894):
hsa-miR-4740-3p, hsa-miR-23b-3p, hsa-miR-574-5p, hsa-miR-6728-3p, hsa-miR-6827-5p, hsa-miR-6895-5p, hsa-miR-5696, hsa-miR-3927-5p, hsa-miR-548a-5p, hsa-miR-328-5p, hsa-miR-3614-5p, hsa-miR-548f-3p, hsa-miR-3978, hsa-miR-548d-5p, hsa-miR-30a-3p, hsa-miR-501-5p, hsa-miR-548ad-5p, hsa-miR-6744-5p, hsa-miR-211-5p, hsa-miR-1267, hsa-miR-548g-5p, hsa-miR-548l, hsa-miR-5004-5p, hsa-miR-6718-5p, hsa-miR-559,
hsa-miR-20a-5p, hsa-miR-6731-5p, hsa-miR-8052, hsa-miR-4732-5p, hsa-miR-18a-3p, hsa-miR-365a-5p, hsa-miR-125b-5p, hsa-miR-8060, hsa-miR-298, hsa-miR-6893-3p, hsa-miR-27b-3p, hsa-miR-3689c, hsa-miR-6792-5p, hsa-miR-92a-3p, hsa-miR-4653-3p, hsa-miR-4514, hsa-miR-6755-5p, hsa-miR-4740-5p, hsa-miR-129-1-3p, hsa-miR-99a-3p, hsa-miR-655-5p, hsa-miR-130b-3p, hsa-miR-1827, hsa-miR-5698, hsa-miR-494-3p,
hsa-miR-4328, hsa-miR-31-5p, hsa-miR-1224-5p, hsa-miR-7162-3p, hsa-miR-142-3p, hsa-miR-6816-3p, hsa-miR-1229-3p, hsa-miR-6858-5p, hsa-miR-576-3p, hsa-miR-3150b-3p, hsa-miR-1252-5p, hsa-miR-6757-3p, hsa-miR-548h-3p, hsa-miR-8057, hsa-miR-4712-3p, hsa-miR-4731-5p, hsa-miR-95-5p, hsa-miR-4252, hsa-miR-889-3p, hsa-miR-7150, hsa-miR-6741-5p, hsa-miR-548aj-5p, hsa-miR-3179, hsa-miR-6516-5p, hsa-miR-3927-3p,
hsa-miR-583, hsa-miR-548au-3p, hsa-miR-19b-1-5p, hsa-miR-7151-3p, hsa-let-7d-5p, hsa-miR-5583-5p, hsa-miR-4436b-3p, hsa-miR-4767, hsa-miR-4500, hsa-miR-4802-3p, hsa-miR-451b, hsa-miR-17-5p, hsa-miR-4803, hsa-miR-377-5p, hsa-miR-335-3p, hsa-miR-3925-5p, hsa-miR-3187-5p, hsa-miR-454-3p, hsa-miR-548h-5p, hsa-miR-6727-3p, hsa-miR-1185-2-3p, hsa-miR-6809-3p, hsa-miR-6781-5p, hsa-miR-548c-5p, hsa-miR-4728-5p,
hsa-miR-331-3p, hsa-miR-192-5p, hsa-miR-6779-5p, hsa-miR-520a-5p, hsa-miR-7158-5p, hsa-miR-301a-3p, hsa-miR-1976, hsa-miR-4284, hsa-let-7f-5p, hsa-miR-6499-3p, hsa-miR-548p, hsa-miR-5692a, hsa-miR-5699-3p, hsa-miR-7160-5p, hsa-miR-4649-3p, hsa-miR-101-5p, hsa-miR-28-5p, hsa-miR-654-5p, hsa-miR-2116-3p, hsa-miR-3137, hsa-miR-3158-5p, hsa-miR-6796-3p, hsa-miR-5697, hsa-miR-548k, hsa-miR-215-3p,
hsa-miR-96-5p, hsa-miR-6743-5p, hsa-miR-7112-5p, hsa-miR-4659a-5p, hsa-miR-4639-3p, hsa-miR-495-5p, hsa-miR-378b, hsa-miR-6760-5p, hsa-miR-6504-3p, hsa-miR-8063, hsa-miR-149-3p, hsa-miR-5701, hsa-miR-548y, hsa-miR-509-5p, hsa-miR-7106-5p, hsa-miR-4694-3p, hsa-miR-155-5p, hsa-miR-4789-5p, hsa-miR-219a-1-3p, hsa-miR-375-3p, hsa-miR-1269a, hsa-miR-1236-3p, hsa-miR-6511b-5p, hsa-miR-548aq-5p, hsa-miR-2113,
hsa-miR-1245b-3p, hsa-miR-520e-3p, hsa-miR-760, hsa-miR-5692c, hsa-miR-577, hsa-miR-3144-3p, hsa-miR-3662, hsa-miR-4436a, hsa-miR-6871-5p, hsa-miR-652-3p, hsa-miR-5007-5p, hsa-miR-6829-3p, hsa-miR-2277-5p, hsa-miR-3162-3p, hsa-miR-196a-5p, hsa-miR-30c-2-3p, hsa-miR-548ap-3p, hsa-miR-548t-3p, hsa-miR-4515, hsa-miR-548o-3p, hsa-miR-627-3p, hsa-miR-1250-3p, hsa-miR-6832-3p, hsa-miR-2114-3p, hsa-miR-126-3p,
hsa-miR-383-5p, hsa-miR-1277-5p, hsa-miR-3188, hsa-miR-98-5p, hsa-miR-6513-5p, hsa-miR-6748-3p, hsa-miR-4674, hsa-miR-491-5p, hsa-miR-505-5p, hsa-miR-3934-5p, hsa-miR-378e, hsa-miR-3658, hsa-miR-8082, hsa-miR-8085, hsa-miR-218-1-3p, hsa-miR-6797-5p, hsa-miR-6837-3p, hsa-miR-4301, hsa-miR-5003-3p, hsa-miR-485-5p, hsa-miR-362-3p, hsa-miR-6515-3p, hsa-miR-887-5p, hsa-miR-527, hsa-miR-383-3p,
hsa-miR-138-2-3p, hsa-miR-4306, hsa-miR-6831-5p, hsa-miR-548b-5p, hsa-miR-3616-5p, hsa-miR-450a-1-3p, hsa-miR-6730-5p, hsa-miR-4437, hsa-miR-3198, hsa-miR-580-3p, hsa-miR-143-5p, hsa-miR-30d-3p, hsa-miR-6890-3p, hsa-miR-578, hsa-miR-125a-5p, hsa-miR-4534, hsa-miR-133a-3p, hsa-miR-3677-5p, hsa-miR-1323, hsa-miR-1343-5p, hsa-miR-4477b, hsa-miR-2682-5p, hsa-miR-6721-5p, hsa-miR-378c, hsa-miR-4501,
hsa-miR-3915, hsa-miR-6780b-5p, hsa-miR-6808-5p, hsa-miR-4796-3p, hsa-miR-374a-5p, hsa-miR-5685, hsa-miR-3152-5p, hsa-miR-125a-3p, hsa-miR-548x-3p, hsa-miR-548ay-5p, hsa-miR-3910, hsa-miR-378a-5p, hsa-miR-1285-3p, hsa-miR-6130, hsa-miR-548ap-5p, hsa-miR-7156-3p, hsa-miR-513c-3p, hsa-miR-891a-3p, hsa-miR-4999-3p, hsa-miR-6127, hsa-miR-5001-3p, hsa-miR-6077, hsa-miR-6884-5p, hsa-miR-3680-3p, hsa-miR-548au-5p,
hsa-miR-6514-5p, hsa-miR-16-5p, hsa-miR-4482-3p, hsa-miR-215-5p, hsa-miR-5589-5p, hsa-miR-3180-5p, hsa-miR-3145-5p, hsa-miR-6505-5p, hsa-miR-4662a-3p, hsa-miR-4632-5p, hsa-miR-4749-3p, hsa-miR-4680-5p, hsa-miR-513a-3p, hsa-miR-548ab, hsa-miR-3116, hsa-miR-548f-5p, hsa-miR-5584-5p, hsa-miR-6823-3p, hsa-miR-4793-3p, hsa-miR-3171, hsa-miR-6730-3p, hsa-miR-519d-3p, hsa-miR-24-2-5p, hsa-miR-508-5p, hsa-miR-6817-3p,
hsa-miR-766-5p, hsa-miR-518a-5p, hsa-miR-4421, hsa-miR-603, hsa-miR-5010-3p, hsa-miR-150-5p, hsa-miR-1226-3p, hsa-miR-6736-3p, hsa-miR-4668-3p, hsa-miR-6785-5p, hsa-miR-409-3p, hsa-miR-339-5p, hsa-miR-320b, hsa-miR-6873-5p, hsa-miR-203b-5p, hsa-miR-548s, hsa-miR-6083, hsa-miR-372-3p, hsa-miR-6866-3p, hsa-miR-6839-3p, hsa-miR-506-3p, hsa-miR-4671-3p, hsa-miR-188-5p, hsa-miR-548e-5p, hsa-miR-548x-5p,
hsa-miR-519c-3p, hsa-miR-4795-5p, hsa-miR-4467, hsa-miR-3913-5p, hsa-miR-509-3-5p, hsa-miR-4528, hsa-miR-34c-3p, hsa-miR-6856-5p, hsa-miR-210-5p, hsa-miR-301b-3p, hsa-miR-1185-5p, hsa-miR-33a-3p, hsa-miR-514a-5p, hsa-miR-5681a, hsa-miR-448, hsa-miR-4720-3p, hsa-miR-378g, hsa-miR-497-5p, hsa-miR-541-3p, hsa-miR-3202, hsa-miR-106b-5p, hsa-miR-3157-3p, hsa-miR-326, hsa-miR-3074-5p, hsa-miR-6833-3p,
hsa-miR-431-5p, hsa-miR-1228-3p, hsa-miR-4645-3p, hsa-miR-6791-3p, hsa-miR-4512, hsa-miR-4309, hsa-miR-140-5p, hsa-miR-5011-5p, hsa-miR-106a-5p, hsa-miR-6088, hsa-miR-7111-5p, hsa-miR-648, hsa-miR-3646, hsa-miR-378a-3p, hsa-miR-519a-3p, hsa-miR-8072, hsa-miR-5088-3p, hsa-miR-369-3p, hsa-miR-4635, hsa-miR-4706, hsa-miR-132-5p, hsa-miR-3164, hsa-miR-548n, hsa-miR-520b-3p, hsa-miR-548e-3p,
hsa-miR-30e-3p, hsa-let-7c-5p, hsa-miR-4804-3p, hsa-miR-95-3p, hsa-miR-25-3p, hsa-miR-450b-5p, hsa-miR-34a-5p, hsa-miR-15a-5p, hsa-miR-30b-3p, hsa-miR-4446-5p, hsa-miR-3119, hsa-miR-329-3p, hsa-miR-4316, hsa-miR-185-5p, hsa-let-7b-5p, hsa-miR-330-5p, hsa-miR-489-3p, hsa-miR-92b-3p, hsa-miR-1913, hsa-miR-302a-3p, hsa-miR-1247-3p, hsa-miR-1302, hsa-miR-4533, hsa-miR-3605-5p, hsa-miR-4713-5p,
hsa-miR-4677-3p, hsa-miR-422a, hsa-miR-562, hsa-miR-744-5p, hsa-miR-4281, hsa-miR-3685, hsa-miR-6883-5p, hsa-miR-6501-5p, hsa-miR-302d-3p, hsa-miR-6788-5p, hsa-miR-7843-5p, hsa-miR-8054, hsa-miR-197-3p, hsa-miR-3612, hsa-miR-1972, hsa-miR-3688-3p, hsa-miR-4769-5p, hsa-miR-6506-5p, hsa-miR-944, hsa-miR-4264, hsa-miR-5582-5p, hsa-let-7e-5p, hsa-miR-424-5p, hsa-miR-423-5p, hsa-miR-6876-5p,
hsa-miR-376a-5p, hsa-miR-548az-5p, hsa-miR-3680-5p, hsa-miR-7160-3p, hsa-miR-4716-3p, hsa-miR-6783-3p, hsa-miR-423-3p, hsa-miR-328-3p, hsa-miR-3688-5p, hsa-miR-6503-5p, hsa-miR-548bb-3p, hsa-miR-520d-3p, hsa-miR-345-3p, hsa-miR-100-5p, hsa-miR-4773, hsa-miR-6129, hsa-miR-3714, hsa-miR-4753-3p, hsa-miR-329-5p, hsa-miR-3691-3p, hsa-miR-6755-3p, hsa-miR-6852-5p, hsa-miR-4438, hsa-miR-532-3p, hsa-miR-8055,
hsa-miR-6879-5p, hsa-miR-548u, hsa-miR-3689b-3p, hsa-miR-340-5p, hsa-miR-107, hsa-miR-1252-3p, hsa-miR-4708-5p, hsa-miR-7110-3p, hsa-miR-2276-3p, hsa-miR-3148, hsa-miR-4749-5p, hsa-miR-7977, hsa-miR-2467-3p, hsa-miR-8068, hsa-miR-3689a-3p, hsa-miR-3660, hsa-miR-449c-5p, hsa-miR-939-5p, hsa-miR-122-5p, hsa-miR-2467-5p, hsa-miR-378f, hsa-miR-6786-5p, hsa-miR-676-5p, hsa-miR-5590-3p, hsa-miR-4330,
hsa-miR-548ae-5p, hsa-miR-320a-3p, hsa-miR-27a-3p, hsa-miR-766-3p, hsa-miR-4476, hsa-miR-3929, hsa-miR-4725-3p, hsa-miR-4295, hsa-miR-455-3p, hsa-miR-4722-3p, hsa-miR-2861, hsa-miR-525-5p, hsa-miR-548ac, hsa-miR-612, hsa-miR-19a-3p, hsa-miR-3127-3p, hsa-miR-548j-3p, hsa-miR-122b-3p, hsa-miR-204-3p, hsa-miR-384, hsa-miR-548z, hsa-miR-548as-3p, hsa-miR-1249-5p, hsa-miR-382-3p, hsa-miR-6799-5p,
hsa-miR-4423-5p, hsa-miR-7113-5p, hsa-miR-4789-3p, hsa-miR-2909, hsa-miR-6818-3p, hsa-miR-548at-3p, hsa-miR-3665, hsa-miR-513b-3p, hsa-miR-1228-5p, hsa-miR-1307-3p, hsa-miR-6765-5p, hsa-miR-221-3p, hsa-miR-619-5p, hsa-miR-24-1-5p, hsa-miR-6812-3p, hsa-miR-7703, hsa-miR-548as-5p, hsa-miR-6719-3p, hsa-miR-5047, hsa-let-7a-5p, hsa-miR-370-3p, hsa-miR-939-3p, hsa-miR-30c-1-3p, hsa-miR-4791, hsa-miR-28-3p,
hsa-miR-6073, hsa-miR-4430, hsa-miR-548am-3p, hsa-miR-374b-5p, hsa-miR-6873-3p, hsa-miR-6510-5p, hsa-miR-4768-3p, hsa-miR-18b-5p, hsa-miR-548d-3p, hsa-miR-548ah-3p, hsa-miR-548av-5p, hsa-miR-6880-5p, hsa-miR-6778-3p, hsa-miR-665, hsa-miR-20b-3p, hsa-miR-203a-3p, hsa-miR-8077, hsa-miR-6790-3p, hsa-miR-93-5p, hsa-miR-3144-5p, hsa-miR-144-5p, hsa-miR-518c-5p, hsa-miR-6720-5p, hsa-miR-935, hsa-miR-6753-5p,
hsa-miR-367-3p, hsa-miR-1208, hsa-miR-1-3p, hsa-miR-4642, hsa-miR-548g-3p, hsa-miR-580-5p, hsa-miR-2277-3p, hsa-miR-6768-5p, hsa-miR-301a-5p, hsa-miR-3679-3p, hsa-miR-1233-3p, hsa-miR-3191-5p, hsa-miR-202-3p, hsa-miR-194-3p, hsa-miR-548i, hsa-miR-513b-5p, hsa-miR-222-3p, hsa-miR-1468-3p, hsa-miR-6511a-5p, hsa-miR-4760-3p, hsa-miR-486-3p, hsa-miR-3666, hsa-miR-4747-5p, hsa-miR-296-3p, hsa-miR-4312,
hsa-miR-6742-3p, hsa-miR-3121-3p, hsa-miR-7112-3p, hsa-miR-5197-3p, hsa-miR-4432, hsa-miR-6807-5p, hsa-miR-520a-3p, hsa-miR-3674, hsa-miR-4527, hsa-miR-625-3p, hsa-miR-378h, hsa-miR-421, hsa-miR-3975, hsa-miR-5585-3p, hsa-miR-4770, hsa-miR-6841-3p, hsa-miR-548t-5p, hsa-miR-539-5p, hsa-miR-19b-2-5p, hsa-miR-4779, hsa-miR-211-3p, hsa-miR-200a-5p, hsa-miR-21-3p, hsa-miR-3679-5p, hsa-miR-3156-3p,
hsa-miR-1224-3p, hsa-miR-548am-5p, hsa-miR-548q, hsa-miR-335-5p, hsa-miR-6810-5p, hsa-miR-548ar-5p, hsa-miR-128-3p, hsa-miR-4646-5p, hsa-miR-34b-5p, hsa-miR-4638-5p, hsa-miR-660-3p, hsa-miR-203a-5p, hsa-miR-3942-5p, hsa-miR-5196-5p, hsa-miR-141-5p, hsa-miR-195-5p, hsa-miR-1301-3p, hsa-miR-4751, hsa-miR-656-3p, hsa-miR-3652, hsa-miR-6823-5p, hsa-miR-548ah-5p, hsa-miR-514b-5p, hsa-miR-3160-5p, hsa-miR-23a-3p,
hsa-miR-765, hsa-miR-187-3p, hsa-miR-512-3p, hsa-miR-380-3p, hsa-miR-6832-5p, hsa-miR-223-5p, hsa-miR-640, hsa-miR-642a-3p, hsa-miR-511-3p, hsa-miR-3191-3p, hsa-miR-504-5p, hsa-miR-26b-5p, hsa-miR-1269b, hsa-miR-6809-5p, hsa-miR-130b-5p, hsa-miR-4448, hsa-miR-6512-3p, hsa-miR-6847-5p, hsa-miR-1910-5p, hsa-miR-526b-3p, hsa-miR-103a-3p, hsa-miR-4774-3p, hsa-miR-6778-5p, hsa-miR-526b-5p, hsa-miR-6828-5p,
hsa-miR-324-3p, hsa-miR-8485, hsa-miR-6735-5p, hsa-miR-19b-3p, hsa-miR-1184, hsa-miR-7973, hsa-miR-4503, hsa-miR-6867-5p, hsa-let-7i-5p, hsa-miR-4654, hsa-miR-302b-3p, hsa-miR-548ay-3p, hsa-miR-367-5p, hsa-miR-591, hsa-miR-4466, hsa-miR-3122, hsa-miR-32-3p, hsa-miR-4689, hsa-miR-513c-5p, hsa-miR-548ak, hsa-miR-3606-3p, hsa-miR-6886-3p, hsa-miR-5000-3p, hsa-miR-552-5p, hsa-miR-548aj-3p,
hsa-miR-4271, hsa-miR-877-3p, hsa-miR-30c-5p, hsa-miR-187-5p, hsa-miR-6838-5p, hsa-miR-5004-3p, hsa-miR-129-2-3p, hsa-miR-6810-3p, hsa-miR-520g-3p, hsa-miR-6825-5p, hsa-miR-7847-3p, hsa-miR-552-3p, hsa-miR-6086, hsa-miR-6883-3p, hsa-miR-4257, hsa-miR-3201, hsa-miR-6836-3p, hsa-miR-140-3p, hsa-miR-573, hsa-miR-1183, hsa-miR-6507-5p, hsa-miR-432-5p, hsa-miR-21-5p, hsa-miR-6794-3p, hsa-miR-4663,
hsa-miR-4324, hsa-miR-1278, hsa-miR-4722-5p, hsa-miR-942-3p, hsa-miR-4784, hsa-miR-7161-5p, hsa-miR-520h, hsa-miR-3140-3p, hsa-miR-4692, hsa-miR-548bb-5p, hsa-miR-7158-3p, hsa-miR-1273h-5p, hsa-miR-6758-5p, hsa-miR-3163, hsa-miR-4526, hsa-miR-6747-3p, hsa-miR-181d-5p, hsa-miR-4478, hsa-miR-4486, hsa-miR-3616-3p, hsa-miR-6748-5p, hsa-miR-4703-5p, hsa-miR-32-5p, hsa-miR-7515, hsa-miR-4698,
hsa-miR-1304-3p, hsa-miR-7849-3p, hsa-miR-3129-3p, hsa-miR-154-5p, hsa-miR-6885-3p, hsa-miR-6808-3p, hsa-miR-657, hsa-miR-143-3p, hsa-miR-6821-3p, hsa-miR-7844-5p, hsa-miR-196b-5p, hsa-miR-324-5p, hsa-miR-520f-3p, hsa-miR-668-3p, hsa-miR-5186, hsa-miR-18a-5p, hsa-miR-1199-3p, hsa-miR-6820-3p, hsa-miR-589-5p, hsa-miR-497-3p, hsa-miR-1294, hsa-miR-6860, hsa-miR-744-3p, hsa-miR-4703-3p, hsa-miR-548w,
hsa-miR-4659b-5p, hsa-miR-7159-3p, hsa-miR-4311, hsa-miR-373-3p, hsa-miR-4267, hsa-miR-3064-3p, hsa-miR-3135b, hsa-miR-26b-3p, hsa-miR-4458, hsa-miR-664b-3p, hsa-miR-4672, hsa-miR-181a-5p, hsa-miR-200b-5p, hsa-miR-3912-3p, hsa-miR-34b-3p, hsa-miR-188-3p, hsa-miR-6780a-5p, hsa-miR-378i, hsa-miR-337-3p, hsa-miR-4460, hsa-miR-548az-3p, hsa-miR-92a-2-5p, hsa-miR-193b-3p, hsa-miR-500a-5p, hsa-miR-6769a-5p,
hsa-miR-6750-5p, hsa-miR-6760-3p, hsa-miR-890, hsa-miR-302c-3p, hsa-miR-10a-5p, hsa-miR-507, hsa-miR-519b-3p, hsa-miR-675-5p, hsa-miR-4652-5p, hsa-miR-504-3p, hsa-miR-548ar-3p, hsa-miR-4723-5p, hsa-miR-301b-5p, hsa-miR-4666a-3p, hsa-miR-130a-3p, hsa-miR-625-5p, hsa-miR-6734-3p, hsa-miR-6882-5p, hsa-miR-3941, hsa-miR-186-3p, hsa-miR-3926, hsa-miR-302e, hsa-miR-30b-5p, hsa-miR-203b-3p, hsa-miR-548v,
hsa-miR-548c-3p, hsa-miR-10b-5p, hsa-miR-1288-3p, hsa-miR-548aa, hsa-miR-629-5p, hsa-miR-548ae-3p, hsa-miR-4678, hsa-miR-34c-5p, hsa-miR-874-3p, hsa-miR-24-3p, hsa-miR-99b-3p, hsa-miR-7856-5p, hsa-miR-410-3p, hsa-miR-548m, hsa-miR-4668-5p, hsa-miR-363-3p, hsa-miR-6752-3p, hsa-miR-548j-5p, hsa-miR-6758-3p, hsa-miR-4793-5p, hsa-miR-636, hsa-miR-5089-5p, hsa-miR-488-3p, hsa-miR-548aq-3p, hsa-miR-6849-3p,
hsa-miR-5692b, hsa-miR-4768-5p, hsa-miR-1296-5p, hsa-miR-15b-5p, hsa-miR-6893-5p, hsa-miR-6769b-5p, hsa-miR-3194-3p, hsa-miR-1910-3p, hsa-miR-6834-3p, hsa-miR-378d, hsa-miR-4258, hsa-miR-4787-5p, hsa-miR-4519, hsa-miR-20b-5p, hsa-miR-564, hsa-miR-136-5p, hsa-let-7g-5p, hsa-miR-365b-5p, hsa-miR-4510, hsa-miR-6895-3p, hsa-miR-483-3p, hsa-miR-6811-5p, hsa-miR-106a-3p, hsa-miR-548aw, hsa-miR-4433b-3p,
hsa-miR-93-3p, hsa-miR-4418, hsa-miR-129-5p, hsa-miR-1261, hsa-miR-548a-3p, hsa-miR-6822-5p, hsa-miR-488-5p, hsa-miR-218-5p, hsa-miR-6133, hsa-miR-661, hsa-miR-759, hsa-miR-4688, hsa-miR-3609, hsa-miR-19a-5p, hsa-miR-4690-3p, hsa-miR-6870-5p, hsa-miR-1915-5p, hsa-miR-579-3p, hsa-miR-1296-3p, hsa-miR-1233-5p, hsa-miR-4644, hsa-miR-764, hsa-miR-202-5p, hsa-miR-4772-3p, hsa-miR-3199,
hsa-miR-1304-5p, hsa-miR-615-3p, hsa-miR-7-5p, hsa-miR-624-5p, hsa-miR-940, hsa-miR-557, hsa-miR-1-5p, hsa-miR-204-5p, hsa-miR-4298, hsa-miR-449a, hsa-miR-342-3p, hsa-miR-196a-3p, hsa-miR-548o-5p, hsa-miR-6806-5p, hsa-miR-205-5p, hsa-miR-520c-3p, hsa-miR-3654, hsa-miR-224-3p, hsa-miR-3667-3p, hsa-miR-3960, hsa-miR-4797-3p, hsa-miR-593-3p, hsa-miR-6794-5p, hsa-miR-938, hsa-miR-5582-3p,
hsa-miR-142-5p, hsa-miR-3664-5p, hsa-miR-124-3p, hsa-miR-571, hsa-miR-650, hsa-miR-4736, hsa-miR-7108-3p, hsa-miR-5189-5p, hsa-miR-7850-5p, hsa-miR-4634, hsa-miR-190a-3p, hsa-miR-6801-3p, hsa-miR-1911-3p, hsa-miR-4714-5p, hsa-miR-6756-3p, hsa-miR-642b-3p, hsa-miR-1343-3p, hsa-miR-493-5p, hsa-miR-522-3p

microRNA set: phosphatidylinositol binding (GO:0035091)
